# corticospinal tract

Organism: Mus musculus
Source: Alliance of Genome Resources curated wild-type expression
Aspect: anatomical structure

Genes expressed here (9):
- Epha7 (Eph receptor A7): (TS27, immunohistochemistry) PMID:10640695
- Erbb2 (erb-b2 receptor tyrosine kinase 2): (TS28, immunohistochemistry) PMID:7887448
- Fezf2 (Fez family zinc finger 2): (TS28, knock-in reporter) PMID:23144223; (TS27, knock-in reporter) PMID:23144223
- Neo1 (neogenin): (TS28, immunohistochemistry) PMID:23457482
- Ptprd (protein tyrosine phosphatase receptor type D): (TS28, immunohistochemistry) PMID:27026654
- Rgma (repulsive guidance molecule family member A): (TS28, immunohistochemistry) PMID:23457482
- Rgmb (repulsive guidance molecule family member B): (TS28, immunohistochemistry) PMID:23457482
- Satb2 (special AT-rich sequence binding protein 2): (TS27, knock-in reporter) PMID:23144223
- Sema6a (sema domain, transmembrane domain (TM), and cytoplasmic domain, (semaphorin) 6A): (TS27, immunohistochemistry) PMID:19063725; (TS28, knock-in reporter) PMID:19063725

Identifier: EMAPA:36600
Parent terms: is a nerve fiber tract
Child terms with annotated genes: pyramidal decussation (2)
